attachment of mitotic spindle microtubules to kinetochore
Drosophila melanogaster, Gene Ontology annotations

The cellular process in which spindle microtubules become physically associated with the proteins making up the kinetochore complex in mitosis.

Identifier: GO:0051315
Synonyms: attachment of spindle microtubules to kinetochore involved in mitosis; attachment of spindle microtubules to kinetochore involved in mitotic sister chromatid segregation; attachment of spindle microtubules to mitotic chromosome
Parent terms: is a attachment of spindle microtubules to kinetochore; is a mitotic cell cycle process; part of mitotic metaphase chromosome alignment
Child terms with annotated genes: mitotic sister chromatid biorientation (1)
Aspect: biological process
Evidence codes: IBA biological aspect of ancestor; IDA direct assay; IEA electronic annotation; IMP mutant phenotype

Genes annotated directly (4):
- chb (chromosome bows): involved in, IMP PMID:12034769
- Ndc80 (Ndc80): involved in, IEA; IBA
- polo (polo): involved in, IDA PMID:22389397
- Mad1 (Mitotic arrest-deficient 1): involved in, IMP PMID:21511728; IBA

Further genes annotated to more specific terms (1):
- aurB (aurora B)
